Organism: Rattus norvegicus
Source: miEAA, KEGG mature

microRNAs (7):
- rno-miR-124-3p
- rno-miR-133a-3p
- rno-miR-16-5p
- rno-miR-221-5p
- rno-miR-26b-5p
- rno-miR-322-5p
- rno-miR-34a-5p

microRNA set: Viral myocarditis
